Gene list: GOBP_SMALL_MOLECULE_BIOSYNTHETIC_PROCESS
Species: Homo sapiens
Database: MSigDB 2026.2.Hs, GO biological process
Description: small molecule biosynthetic process
Exact source: GO:0044283

Members (582):
FSHB, GAD1, SLC45A3, ACSM2A, GIP, ASAH2, COQ9, SCAP, ACMSD, PRXL2B, SIRT5, ALOX5AP, DHCR24, P2RY6, CTH, GNAI1, MAPDA, RDH10, ELOVL4, PLA2G4A, GNMT, PNLIPRP1, ACADVL, APOC1, ALOXE3,
SREBF2, HTD2, CASP1, QKI, ACER2, ACOT7, IPPK, MIR182, MIR30C1, APOA4, SHMT2, SIRT6, MTHFD1L, DAB2, NDUFA9, AVPR1A, ELOVL7, CYP27A1, SLC27A5, SPHK2, GOT1, PPTC7, PPARGC1A, SPHK1, ACSS1,
ELOVL6, ACSM2B, PLEK, EP300, CD244, AKR1D1, GATM, GLS, SHMT1, SUCLA2, OSBPL9, OGT, HSD3B7, COQ4, ABCD1, PLAA, PDSS1, CTDSPL2, GGTLC1, ELOVL5, HSD17B10, MIR766, NR0B1, CYP4A22, TK2,
DHFR2, PLA2G10, HMGCS2, PFKFB4, LPGAT1, SNCA, DCTD, STAR, PTGES, P2RY1, NANS, SLC25A19, SC5D, ABCA2, PYCR1, ALOX12, ALDOB, FADS2B, SLC25A13, MIR98, ALOX12B, GGT2P, PKM, MIR132, MID1IP1,
KDM3A, NSDHL, NNMT, IFNG, KAT2B, ACSM5, PFKFB1, G6PC1, ACSBG1, GPI, DEGS1, LPCAT3, CYP1A2, PCK1, COQ5, MLXIPL, PGM1, CYP21A2, MIR185, SPTLC2, CYP24A1, CAD, PLA2G3, LTA4H, TECRL,
PSPH, ABCG1, HOGA1, PNPO, HSD17B1, CYP4A11, ALDOC, ACAA2, CES1, USP7, ACACB, ENO2, MBTPS1, MTHFD2, IMPA2, PTH, ENO3, ZNF692, AGXT, CBR1, OSBPL2, ALDOA, ERFE, HSD17B12, PDK2,
ANGPTL4, ABCD2, PYCR3, NPC1L1, PRTFDC1, HPGDS, GSTM2, MBTPS2, PIBF1, PCK2, ABHD2, ADK, HAO1, PROX1, ENO1, AGXT2, PGAM2, LIPT2, ABCD3, PSAT1, GAMT, CYP8B1, ACER3, PGP, HSD17B7,
ACLY, GCK, DHFRP1, SIRT2, DHRS3, TPI1, HAAO, PGK2, MARCHF6, SCD, THTPA, PRKACA, MGST3, SPTSSB, GLUD1, PYCARD, XBP1, STARD7, PYCR2, GOT2, QNG1, NR1H2, HACD3, COQ6, CHST15,
GBA1, DDB1, STARD4, CAMP, LHCGR, BCAT2, ARV1, ACADM, ENSG00000274276, CLK2, LBR, PDXK, CEACAM1, KAT2A, NFKB1, PAH, MTR, DAO, DPYD, GOT1L1, IDO1, BRCA1, SLC25A10, OSBPL3, G6PC3,
HMGCR, DGKQ, CYP27B1, FDX2, NANP, FADS1, SDHAF3, ACSBG2, SLC19A2, PDSS2, LEP, CTHRC1, ACOT8, UGDH, HSD3B1, RBP4, FASN, PNLIPRP3, GSTP1, PRMT3, NTSR1, PECR, EGR1, PLA2G5, G6PD,
SREBF1, CLN3, GAD2, ATCAY, ASAH2B, WDTC1, QDPR, ABHD1, DKK3, ABHD3, AVPR1B, MIR103A1, PCBD1, FANCD2OS, GAPDH, SORD, IP6K1, OSBPL1A, AKR1C3, BCO1, MTRR, BMP5, DAGLB, EBP, DKKL1,
GGCX, CYP7A1, CYP2C9, MSMO1, MIR96, OLAH, PRKAG1, GPT2, APOC3, COQ3, MIR548P, LHB, ADA2, PC, DCAF5, OSBPL7, ALOX15B, CARNS1, NDUFAB1, PRKAG2, PGK1, ISYNA1, SPR, GGT6, UPB1,
ALDH1A3, KYNU, SIRT7, BCAT1, CYP4F11, ADCK2, LIPC, ACSM6, PPIP5K2, CYP39A1, MIR204, SIK1, SIGMAR1, ELOVL1, GGTLC2, ME3, FBP2, GGT7, NAGS, CYP17A1, COQ8B, FGF1, AACS, LTC4S, PGM2,
ERLIN1, NR1H4, IMPA1, PKLR, FOLH1B, OSBPL6, GGTLC3, ALOX5, TK1, CD74, TECR, MIR342, CYP3A4, PTGES3, KPNB1, BHMT, GLUL, DECR2, PNLIP, DHRS9, SEPSECS, GSTM4, AQP8, AOX1, ACER1,
CYP11B1, PDK4, MLYCD, CRTC2, HACD2, ASPA, CH25H, SPTSSA, PCBD2, SEPHS2, DHFR, HPRT1, APOE, COQ8A, SRD5A2, CYP51A1, CDA, GCH1, GPIHBP1, PHGDH, MTHFD1, CYP46A1, PRG3, EHHADH, MVD,
PRPS1, CYP2C8, PNP, EDN2, GFI1, ACSL4, KLHL25, MIF, CYP2D6, SRR, LIPG, PTH1R, SPTLC3, COP1, CRY1, MRI1, AKR1C4, TCF7L2, KIF12, FGF19, MTCL2, SNAI1, IL1B, SLC37A4, UBIAD1,
FABP5, ADCYAP1R1, ACADL, SELENOS, BAAT, ACACA, ALDH1A1, CHLSN, ARPP19, SLC25A11, GPR146, SIRT1, NOXRED1, NIT2, NR1D1, BHMT2, NAIP, AKR1B1, PAQR3, FDXR, PRKAA1, FGFR4, RTN4IP1, CACNA1H, UCKL1,
C1QTNF3, KMO, PTPN2, IP6K3, FOXO1, SCP2, PFKFB2, PTGES2, H6PD, PMVK, SDS, GPX4, ATF4, GLUD2, HACD4, CBR4, BMP6, OAT, GPRC6A, ACOX2, REST, MST1, TRIB3, MTHFR, CYP2E1,
IDI1, ITPKB, CBS, VDAC1, ASNS, COQ7, TM7SF2, ADIPOQ, BDH1, MVK, MCAT, UROS, DTYMK, ASS1, PER2, SCD5, PLA2G1B, RFK, PTGDS, PFKFB3, ASAH1, ACSM3, FADS2, RBP1, OXSM,
SEPHS1, OSBP, ALDH1A2, PTGS1, INS, PNLIPRP2, ACSM4, DHDDS, GGT1, APOA5, IP6K2, AMACR, HACD1, GAPDHS, HSD17B3, ELOVL3, GGTA1, PRKAG3, WNT4, ACSS3, ATP2B4, NR1H3, CREB1, NLRC4, ALDH18A1,
CYP7B1, FDPS, PARK7, FOLH1, SPTLC1, AVP, PTGIS, EIF6, HSD17B8, ADM, FDFT1, SEC14L2, SLC19A3, LIAS, HSD17B4, ELOVL2, SLC39A14, ERLIN2, CYP1A1, SQLE, INSIG1, PPIP5K1, PNPLA8, PTS, CLCN2,
TPK1, GNE, NME1, INSIG2, ACSM1, FADS3, HMGCS1, ITPKC, C1QTNF12, GCG, GPER1, ASL, ACSS2, DNPH1, GGT3P, OTC, MIR33A, AGK, HMGCL, MGST2, IPMK, BMP2, ACSF3, ITPKA, ABCG4,
UBR4, CYP11B2, LPL, PGAM1, GSTM1, DGAT2, FBP1, CYP2R1, TBXAS1, ALOX15, DHCR7, PTGS2, CPS1, GGT5, MAPK1, HMGCLL1, BGLAP, COQ2, APOC2, SNAI2, TNF, EDN1, PLPP6, MIR107, MDH2,
ABCB11, G6PC2, SLC27A2, ACOT4, ADA, TMEM135, LSS
